PMC3778921 F4
Homo sapiens, Enrichr library PFOCR Pathways 2023

Study: PMC3778921
Set type: genes read from a pathway figure of a published paper
Resource: https://pfocr.wikipathways.org/

Genes (23):
BAX BCL2 BCL2L12 BID CCND3 CDK1 CDK2 CDK4 CDK6 CDKN2A COP1 FAS KDM6B MDM2 MDM4 PERP RB1 RBL2 RPL26 TFDP1 TFDP2 TNFRSF10B TP53
